sialic acid transmembrane transporter activity
Macaca mulatta, Gene Ontology annotations

Enables the transfer of sialic acid from one side of a membrane to the other.

Identifier: GO:0015136
Parent terms: is a carbohydrate derivative transmembrane transporter activity
Child terms with annotated genes: sialic acid:proton symporter activity (1)
Aspect: molecular function
Evidence codes: IBA biological aspect of ancestor; IEA electronic annotation

Genes annotated directly (1):
- SLC17A5 (solute carrier family 17 member 5): enables, IBA; IEA
